# THAP11 (THAP domain containing 11) (part 5 of 5)

Organism: Homo sapiens
Source: UniBind robust binding sites
Method: ChIP-seq peaks with a well-placed motif match, within 1000 bases of a transcription start site; from most of the collection's experiments

Genes with a site, most supported first, continued:
AC114956.1, PAIP1, PARP8, ENSG00000289056, PELO, ITGA1, MOCS2, MOCS2-DT, FST, NDUFS4, ARL15, ENSG00000288957, GPX8, CDC20B, MIR449C, MCIDAS, MTREX, DHX29, PLPP1, AC008914.1, ANKRD55, MAP3K1, SETD9, AC008937.1, GPBP1,
ENSG00000289152, PDE4D, PDE4D-AS1, DEPDC1B, ENSG00000287434, ELOVL7, ERCC8, NDUFAF2, SMIM15, ENSG00000251279, ZSWIM6, ENSG00000288936, ENSG00000251682, KIF2A, ENSG00000288643, HTR1A, NLN, SGTB, ERBIN, ENSG00000269961, MAST4, PIK3R1, AC093523.1, KGD4, CDK7,
CCDC125, OCLN, GTF2H2C, MAP1B, ENSG00000285804, PTCD2, TNPO1, ENSG00000249085, FCHO2, ENSG00000272081, LOC340090, FOXD1, ENSG00000251604, HEXB, ENC1, NSA2, GFM2, ENSG00000271714, ANKRD31, ANKDD1B, F2R, ENSG00000225407, F2RL1, ENSG00000289924, AGGF1,
ENSG00000285000, TBCA, ARSB, DMGDH, BHMT2, LOC124901013, THBS4-AS1, SERINC5, ENSG00000288741, ZFYVE16, ENSG00000289317, FAM151B, FAM151B-DT, RASGRF2, ENSG00000251450, ZCCHC9, CKMT2-AS1, SSBP2, AC026726.1, ATG10, CCNH, ENSG00000285190, TMEM161B, TMEM161B-DT, LYSMD3,
AC093281.2, AC123595.1, AC123595.2, LUCAT1, ARRDC3-AS1, CCT7P2, NR2F1, MIR2277, ARB2A, ARB2A-DT, RFESD, ENSG00000250362, ERAP1, LNPEP, AC009126.1, RIOK2, AC008883.3, RGMB, RGMB-AS1, FAM174A, FAM174A-DT, SLCO4C1, PAM, MACIR, ENSG00000251026,
LOC105379109, ENSG00000272523, ENSG00000289260, MAN2A1, TMEM232, SLC25A46, STARD4, STARD4-AS1, NREP, ENSG00000224032, SNORA13, EPB41L4A-DT, APC, SRP19, TRIM36, CCDC112, ATG12, AP3S1, COMMD10, ENSG00000271918, SEMA6A, SEMA6A-AS2, LOC124900192, DTWD2, ENSG00000250678,
RNA5SP190, SRFBP1, SNX24, CEP120, ALDH7A1, C5orf63, ENSG00000279446, SLC12A2, SLC12A2-DT, HINT1, LYRM7, CDC42SE2, RAPGEF6, FNIP1, ENSG00000273217, ENSG00000279584, P4HA2, SLC22A4, ENSG00000197536, ENSG00000283782, LINC02863, IRF1, KIF3A, SHROOM1, RNA5SP192,
GDF9, UQCRQ, AFF4, AFF4-DT, HSPA4, ENSG00000279691, AC113410.4, AC010307.3, C5orf15, TCF7, SKP1, PPP2CA, MIR3661, ENSG00000270177, ENSG00000272772, XTBD1, AC005355.1, LINC01843, SAR1B, SEC24A, CAMLG, DDX46, C5orf24, TXNDC15, PCBD2,
ENSG00000279799, PITX1, AC008406.3, PITX1-AS1, MACROH2A1, AC026691.1, ENSG00000164616, TGFBI, SMAD5, ENSG00000275646, ENSG00000277524, SMIM32, TRPC7, SPOCK1, ENSG00000287067, NPY6R, RNU6-1148P, CDC23, KDM3B, ENSG00000280987, SNHG4, MATR3, PAIP2, SPATA24, UBE2D2,
CXXC5, AC008667.3, AC008667.4, NRG2, PURA, LOC124900193, ENSG00000254363, CYSTM1, HBEGF, AC008438.2, APBB3, SLC35A4, TMCO6, IK, NDUFA2, MIR3655, WDR55, ZMAT2, VTRNA1-1, ENSG00000292256, VTRNA1-3, PCDHA5, PCDHA8, PCDHA11, AC005609.4,
PCDHB2, PCDHB7, PCDHB8, ENSG00000279472, PCDHB9, PCDHB14, ENSG00000279983, TAF7, ENSG00000288095, AC005618.1, PCDHGA1, PCDHGB1, AC005618.3, PCDHGB4, DIAPH1, DIAPH1-AS1, ENSG00000228737, RELL2, HDAC3, FCHSD1, DELE1, SPRY4, LINC01844, ARHGAP26, MIR5197,
YIPF5, KCTD16, RBM27, RBM27-POU4F3, TCERG1, DPYSL3, SH3TC2, MIR584, SH3TC2-DT, ABLIM3, ENSG00000253865, MIR145, PPARGC1B, ENSG00000251583, SLC26A2, HMGXB3, TIGD6, ARSI, ENSG00000254333, RBM22, SMIM3, IRGM, ZNF300, CCDC69, GM2A,
SLC36A1, ATOX1, GLRA1, GALNT10, SAP30L, SAP30L-AS1, FAXDC2, CNOT8, GEMIN5, MRPL22, HAVCR2, MED7, SOX30, C5orf52, LSM11, AC025437.4, AC091979.2, ENSG00000279204, RNF145, AC134043.2, UBLCP1, ENSG00000288764, PWWP2A, ZBED8, SLU7,
HMMR, NUDCD2, MAT2B, ENSG00000253978, FBLL1, SPDL1, LCP2, NPM1, MIR3912, LOC105377727, ENSG00000253445, LOC105377730, ENSG00000289170, ERGIC1, ATP6V0E1, BNIP1, ENSG00000253172, ENSG00000253428, NSG2, SFXN1, CPLX2, CDHR2, TSPAN17, RAB24, PRELID1,
MXD3, GRK6, DBN1, PDLIM7, DDX41, B4GALT7, ENSG00000170089, LOC728554, NHP2, ENSG00000289726, HNRNPAB, ENSG00000289390, AACSP1, CCDC86P2, RUFY1, HNRNPH1, CBY3, CANX, MGAT4B, TBC1D9B, ENSG00000285865, RNF130, RASGEF1C, MAPK9, MAPK9-DT,
CNOT6, MGAT1, ZFP62, LINC01962, ENSG00000250222, AC008443.9, TRIM41, MIR4638, RACK1, SNORD95, AC008443.3, DUSP22, ENSG00000287265, LINC01600, LINC02521, MYLK4, SERPINB1, MIR4645, ENSG00000230438, LINC01011, NQO2, NQO2-AS1, ENSG00000272277, TUBB2A, ENSG00000288840,
PSMG4, SLC22A23, ENSG00000216657, PRP4K, AL138831.1, ECI2, ECI2-DT, AL136309.4, PPP1R3G, FARS2, LYRM4, AL031123.2, RREB1, AL139095.5, ENSG00000238221, SSR1, RPS3P4, RIOK1, CAGE1, DSP, DSP-AS1, TXNDC5, SLC35B3, ENSG00000285219, LINC02522,
GCNT2, TMEM14B, TMEM14B-DT, ENSG00000272162, MAK, SYCP2L, ENSG00000274541, ELOVL2, ELOVL2-AS1, AL139807.1, NEDD9, TMEM170B, HIVEP1, EDN1, ENSG00000145979, ENSG00000289257, NOL7, ENSG00000261071, RANBP9, MCUR1-AS1, CD83, ENSG00000285639, AL353152.2, DTNBP1, ENSG00000214027,
CAP2, FAM8A1, ENSG00000286885, KIF13A, NHLRC1, DEK, LNC-LBCS, MBOAT1, ENSG00000227803, E2F3, ENSG00000287404, SOX4, DCDC2, KIAA0319, C6orf62, LINC02828, ENSG00000288851, ARMH2, SCGN, ENSG00000290217, LINC02980, H4C2, H4C3, H2BC4, ENSG00000291336,
H1-4, ENSG00000291338, H2AC7, H2BC7, ENSG00000282988, H3C6, H3C7, H2AC10P, H2BC10, ENSG00000290789, BTN3A2, BTN2A2, BTN2A1, HCG11, LOC105374988, ZNF322, LINC00240, ENSG00000287966, H2BC11, H2AC11, H2BC12, POM121L2, AL009179.3, LINC01012, H2BC15,
H2AC15, H1-5, ZSCAN16, ZSCAN9, PGBD1, ZSCAN31, ENSG00000289467, ENSG00000290051, ZKSCAN3, ZSCAN12, ENSG00000286819, Z98745.2, SCAND3, SCAND3-AS1, ENSG00000287279, LINC00533, ENSG00000225173, LINC01623, TRIM27, OR2P1P, GABBR1, HLA-F, ENSG00000225864, AL645939.5, HLA-H,
ENSG00000230521, MCCD1P1, POLR1H, POLR1HASP, ENSG00000278773, PPP1R11, TRIM31, TRIM26, TRIM26BP, HLA-L, TRIM39, HCG18, ENSG00000270604, ENSG00000229068, ENSG00000288805, LINC02569, ABCF1, ENSG00000290047, ATAT1, C6orf136, DHX16, NRM, MDC1, FLOT1, ENSG00000272273,
HCG20, LINC00243, VARS2, MUC22, PSORS1C1, HCG27, AL662844.4, ENSG00000228432, HLA-B, AL671883.3, ENSG00000288587, LINC01149, MICB, MICB-DT, NFKBIL1, ATP6V1G2, ATP6V1G2-DDX39B, APOM, BAG6, LY6G5C, ABHD16A, DDAH2, ENSG00000235663, LSM2, HSPA1A,
HSPA1L, ENSG00000289637, HSPA1B, ENSG00000285565, ENSG00000289829, SNORD48, SNHG32, SKIC2, NELFE, WHR1, DXO, PPT2, PPT2-EGFL8, LOC100507547, ENSG00000285085, AGPAT1, GPSM3, TAP2, ENSG00000250264, TAP1, PSMB9, HLA-DMA, ENSG00000248993, BRD2, AL645941.3,
SLC39A7, RNY4P10, RXRB, HSD17B8, MIR219A1, RING1, ENSG00000288751, VPS52, RPS18, TAPBP, ZBTB22, DAXX, PHF1, ZBTB9, ENSG00000274259, BAK1, UQCC2, GRM4, KRT18P9, SMIM29, SMIM29-AS1, RPS10, RPS10-NUDT3, ILRUN, ILRUN-AS1,
TCP11, ZNF76, DEF6, PPARD, FANCE, TEAD3, FKBP5, ARMC12, ENSG00000232909, LHFPL5, SRPK1, MAPK14, BRPF3, ENSG00000246982, RNU1-88P, CPNE5, PPIL1, MTCH1, RNF8, CCDC167, ZFAND3, ZFAND3-DT, SAYSD1, KIF6, ENSG00000237947,
LINC01276, FOXP4, FOXP4-AS1, TOMM6, USP49, BYSL, MED20, ENSG00000288721, C6orf132, MRPS10, ENSG00000237107, ATP6V0CP3, RPL7L1, PEX39, CNPY3, ENSG00000287825, PEX6, RRP36, SRF, DNPH1, CRIP3, ZNF318, ENSG00000287055, DLK2, YIPF3,
POLR1C, MRPS18A, AL157371.1, LINC02537, SCIRT, SLC29A1, HSP90AB1, MIR4647, SLC35B2, NFKBIE, DRC5, AARS2, CDC5L, SUPT3H, TNFRSF21, CD2AP, ENSG00000270761, PTCHD4, AL353138.1, CENPQ, MMUT, EFHC1, LOC730101, GCM1, GCLC,
LINC01564, LRRC1, LRRC1-DT, TINAG, BAG2, ENSG00000226803, LINC00680, LOC101927293, ENSG00000283352, ENSG00000218617, ENSG00000289911, PTP4A1, PHF3, ADGRB3, LMBRD1, COL19A1, FAM135A, FAM135A-AS1, SMAP1, B3GAT2, OGFRL1, MTO1, EEF1A1, CD109, CD109-AS1,
CDC50A, TMEM30A-DT, SENP6, MYO6, MEI4, IRAK1BP1, AL356776.2, HMGN3, HMGN3-AS1, ENSG00000231533, AL132875.3, TTK, BCKDHB, UBE3D, PRSS35, ENSG00000216523, SYNCRIP, ENSG00000271793, SNHG5, SNORD50B, ZNF292, LOC124901355, ENSG00000111850, RNGTT, ENSG00000280277,
ENSG00000289931, PNRC1, PNRC1-DT, SRSF12, PM20D2, PM20D2-AS1, ANKRD6, ENSG00000237027, LYRM2, MDN1, MANEA, MANEA-DT, NDUFAF4, KLHL32, ENSG00000283010, ENSG00000289501, FBXL4, ASCC3, ENSG00000260000, ENSG00000290011, POPDC1, POPDC1-AS1, PRDM1, CRYBG1, AL356859.1,
RTN4IP1, QRSL1, CD24, MTRES1, BEND3, RNU6-1299P, PDSS2, SOBP, RPL23AP50, SEC63, ENSG00000272476, OSTM1, NR2E1, ENSG00000287044, ARMC2, CD164, AL359711.2, SMPD2, PPIL6, GPR6, DDO, LOC105377940, AMD1, GTF3C6, SLC60A2,
SLC60A2-DT, REV3L, TRAF3IP2-AS1, FYN, FYN-DT, TUBE1, FAM229B, ENSG00000289198, HDAC2, ENSG00000228624, FRK, NT5DC1, LOC124901385, RWDD1, ENSG00000289304, RSPH4A, KPNA5, GOPC, NUS1, ENSG00000289372, SLC35F1, CEP85L, ASF1A, TBC1D32, ENSG00000277408,
PKIB, TPD52L1, HEY2, HEY2-AS1, HINT3, ECHDC1, AL034349.1, PTPRK, ENSG00000289190, L3MBTL3, EPB41L2, MED23, ENPP3, LINC01013, STX7, VNN3P, SLC18B1, ENSG00000223586, TBPL1, LOC128092253, SGK1, HBS1L, LOC124901405, AHI1, AHI1-DT,
MTFR2, BCLAF1, LOC124901408, ENSG00000216519, MAP7, MAP7-AS1, MAP3K5, PEX7, TNFAIP3, ENSG00000237499, ENSG00000226004, ENSG00000229922, PERP, ARFGEF3, HEBP2, ENSG00000215878, NHSL1, LOC124900217, REPS1, ABRACL, HECA, ENSG00000236822, VTA1, NMBR, ENSG00000237494,
ADGRG6, HIVEP2, AIG1, ENSG00000229017, PEX3, ADAT2, RNA5SP221, FUCA2, PHACTR2, PLAGL1, EPM2A, AL023806.1, FBXO30, EPM2A-DT, SHPRH, RAB32, AL138916.1, AL138916.2, SASH1, AL031056.1, TAB2, ZC3H12D, PPIL4, KATNA1, LATS1,
LOC645967, NUP43, PCMT1, RAET1E, ENSG00000285991, RAET1G, RAET1K, MTHFD1L, OPRM1, CNKSR3, LOC101928868, ENSG00000288520, SCAF8, TIAM2, ENSG00000220347, AL355297.2, MIR4466, TMEM242, ENSG00000271040, SERAC1, GTF2H5, SRP72P2, DYNLT1, EZR, SOD2,
WTAP, AL109933.5, LOC102724087, MAP3K4, MAP3K4-AS1, PACRG-AS1, AL133538.1, LOC107986669, MPC1, ENSG00000261420, ENSG00000280057, RPS6KA2, RNASET2, ENSG00000249141, CEP43, Z94721.1, ENSG00000272980, Z94721.3, CCR6, AL353747.2, AFDN, LINC01558, FRMD1, AL611929.1, AL606970.1,
WDR27, C6orf120, ENSG00000285733, PHF10, AL354892.1, AL354892.2, ERMARD, DYNLT2, LINC00574, LINC00242, AL049612.1, FAM120B, PSMB1, TBP, PDCD2, LOC105375118, PDGFA, DNAAF5, PRKAR1B, SUN1, GET4, ADAP1, CYP2W1, GPER1, CHLSN,
AC102953.2, INTS1, TMEM184A, ELFN1, LFNG, IQCE, TTYH3, RN7SKP130, SDK1, ENSG00000283991, AC072054.1, FOXK1, AC092428.1, AP5Z1, RADIL, WIPI2, ACTB, FSCN1, RNF216, CCZ1, AIMP2, PMS2, EIF2AK1, FAM220A, SMIM10L3,
DAGLB, ZDHHC4, LOC124901582, INTS15, ZNF316, CCZ1B, LOC107986763, C1GALT1, MIOS, ENSG00000272894, GLCCI1, COXFA4, AC007029.1, TMEM106B, CRPPA, ANKMY2, BZW2, AHR, LOC101927609, ENSG00000283321, LINC02889, SNX13, ENSG00000279048, SP8, ENSG00000105889,
IL6, TOMM7, ENSG00000286703, KLHL7, ENSG00000230658, MALSU1, ENSG00000289109, TRA2A, FAM221A, AC006026.3, PALS2, CYCS, SPMIP4, LOC100506236, CBX3, HNRNPA2B1, SNX10, SNX10-AS1, SKAP2, HOXA4, HOXA5, HOXA10, HOXA10-HOXA9, HIBADH, TAX1BP1,
TAX1BP1-AS1, CPVL, CHN2, AC004593.2, ENSG00000225264, DPY19L2P3, MTURN, LOC105375216, ZNRF2, NOD1, GGCT, ENSG00000196295, GARS1, AVL9, LSM5, ENSG00000237004, KBTBD2, RP9P, FKBP9, RP9, NPSR1-AS1, SEPTIN7, SEPTIN7-DT, AC006960.3, ELMO1,
EPDR1, STARD3NL, TRGV7, YAE1-DT, YAE1, CDK13, ENSG00000259826, INHBA, STK17A, COA1, MRPS24, POLR2J4, ENSG00000273432, ENSG00000290872, LINC00957, ENSG00000285596, ENSG00000290758, DBNL, ENSG00000288746, POLM, POLD2, YKT6, NUDCD3, DDX56, OGDH,
ZMIZ2, PURB, AC004854.2, FASTKD4, SYSRN, IGFBP1, IGFBP3, LINC03211, TNS3, HUS1, C7orf57, DDC, GRB10, COBL, ENSG00000218586, EGFR, EGFR-AS1, ENSG00000280890, MRPS17, NIPSNAP2, CCT6A, PSPH, CHCHD2, ZNF138, AC073210.3,
ERV3-1, ENSG00000239985, CCT6A3P, ENSG00000289108, ENSG00000282381, ZNF92, CCT6P1, LINC03006, CCT6A2P, VKORC1L1, ENSG00000229886, ASL, CRCP, ENSG00000290090, TPST1, LINC00174, LINC03011, KCTD7, ENSG00000284461, RABGEF1, AC027644.3, ENSG00000289177, GTF2IRD1P1, SBDS, AUTS2,
MIR3914-1, MIR3914-2, TYW1B, SBDSP1, PMS2P7, STAG3L3, NSUN5, TRIM50, VPS37D, BUD23, DNAJC30, ENSG00000225969, METTL27, ELN-AS1, LIMK1, CLIP2, GTF2IRD1, RCC1L, HIP1, RHBDD2, POR, MIR4651, ENSG00000235090, SRRM3, SSC4D,
POMZP3, GSAP, ENSG00000273341, PTPN12, MAGI2-AS3, GNAI1, SEMA3C, SEMA3D, ELAPOR2, ABCB1, RUNDC3B, STEAP1, STEAP2, STEAP2-AS1, FZD1, MTERF1, LOC112267986, CYP51A1, CYP51A1-AS1, LRRD1, ANKIB1, KRIT1, ENSG00000285953, ENSG00000289027, GATAD1,
TMBIM7P, PEX1, RBM48, FAM133B, CDK6, SAMD9, COL1A2, SGCE, PEG10, PON3, ENSG00000290101, ENSG00000231170, SLC25A13, RNU6-532P, SEM1, DLX6, ASNS, ENSG00000284627, CCZ1P1, ENSG00000284707, LMTK2, BRI3, SMURF1, ARPC1A, ENSG00000284292,
LOC105375421, PDAP1, BUD31, ATP5MF, ATP5MF-PTCD1, CYP3A5, AZGP1P1, LOC105375423, ZKSCAN1, MBLAC1, AC073842.2, AC073842.1, TSC22D4, NYAP1, AC092849.3, AGFG2, PCOLCE, MOSPD3, TFR2, GNB2, EPO, EPHB4, SLC12A9, SLC12A9-AS1, UFSP1,
ACHE, MUC12-AS1, RN7SKP54, TRIM56, VGF, PLOD3, ZNHIT1, AZGP1P2, LNCPRESS1, ENSG00000232445, COL26A1, CUX1, SH2B2, ORAI2, POLR2J, POLR2J3-UPK3BL2, POLR2J3, FBXL13, ARMC10, ENSG00000236848, ENSG00000289956, PSMC2, ENSG00000235354, RELN, ORC5,
ENSG00000228393, PUS7, ATXN7L1, SYPL1, NAMPT, NAMPT-AS1, PRKAR2B, DUS4L, COG5, DUS4L-BCAP29, SLC26A4, ENSG00000233705, DLD, LAMB1, LRRN3, IMMP2L, TMEM168, CAPZA2, ENSG00000004866, ST7-OT4, ST7-AS1, ENSG00000273571, ENSG00000273596, ENSG00000288635, LSM8,
CPED1, FAM3C, AASS, ENSG00000234418, FEZF1, FEZF1-AS1, NDUFA5, ASB15-AS1, HYAL4, POT1, ENSG00000224897, ZNF800, GCC1, ARF5, ENSG00000289434, IMPDH1, HILPDA, HILPDA-AS1, ENSG00000273184, CCDC136, IRF5, TNPO3, TPI1P2, TSPAN33, AC011005.4,
NRF1, AC078846.1, ZC3HC1, KLHDC10, CEP41, MEST, LINC-PINT, MKLN1, MKLN1-AS, ENSG00000273297, BPGM, AGBL3, AC083870.1, TMEM140, MIR6509, STMP1, MTPN, CREB3L2, RPS17P12, TRIM24, ZC3HAV1L, ZC3HAV1, PARP12, BRAF, TMEM178B,
AC004918.4, DENND11, TRBV8-1, ENSG00000239944, CASP2, ENSG00000231840, ZYX, FAM131B-AS2, LOC154761, TCAF1, TPK1, CNTNAP2, CUL1, AC005229.4, ENSG00000286171, AC073140.2, RNY4, RNY1, PDIA4, ZNF786, ZNF398, ZNF425, RN7SL521P, ENSG00000239719, ZNF212,
ZNF783, AC073314.1, ZNF777, ENSG00000288997, ATP6V0E2, ATP6V0E2-AS1, ACTR3C, LRRC61, ENSG00000188707, LOC128092247, AGAP3, GBX1, CHPF2, SMARCD3, AC005486.1, NUB1, WDR86, WDR86-AS1, GALNT11, LINC01003, XRCC2, HTR5A, RBM33, RBM33-DT, AC009403.2,
NOM1, MNX1, ENSG00000229365, DNAJB6, PTPRN2, NCAPG2, DYNC2I1, ENSG00000288985, FBXO25, CLN8, CLN8-AS1, KBTBD11-OT1, MCPH1, MCPH1-DT, DEFB1, ENSG00000284620, ENSG00000284728, ENSG00000291048, PRAG1, CLDN23, MFHAS1, ERI1, TNKS, ENSG00000253695, PINX1,
ENSG00000269954, GATA4, NEIL2, FDFT1, CTSB, FAM86B2, ENSG00000284746, ENSG00000284724, LOC729732, ENSG00000284613, LONRF1, TRMT9B, DLC1, FGF20, MICU3, ENSG00000289225, ZDHHC2, VPS37A, CNOT7, PDGFRL, FGL1, SH2D4A, CSGALNACT1, ATP6V1B2, NPM2,
FHIP2B, HR, HRURF, BMP1, SLC39A14, AC087854.1, AC037459.4, PDLIM2, CCAR2, BIN3, EGR3, ENSG00000253125, RHOBTB2-AS1, TNFRSF10B, TNFRSF10B-AS1, CHILL1, TNFRSF10A, TNFRSF10A-DT, CHMP7, ENTPD4, ENSG00000253390, SLC25A37, DOCK5, ENSG00000287185, BNIP3L,
SDAD1P1, DPYSL2, ADRA1A, EPHX2, CLU, CCDC25, PBK, LOC100130612, AC025871.2, FZD3, EXTL3, EXTL3-AS1, DUSP4, ENSG00000285601, SARAF, AC044849.1, LEPROTL1, ENSG00000289334, MBOAT4, DCTN6, DCTN6-DT, GSR, PPP2CB, MAK16, RNF122,
AC137579.1, ZNF703, RAB11FIP1, ASH2L, STAR, RNU6-323P, BAG4, LSM1, DDHD2, AC084024.4, PLPP5, LETM2, AC087623.3, TACC1, PLEKHA2, AC007991.3, GINS4, GPAT4, ENSG00000253133, ANK1, ENSG00000289514, ENSG00000289603, AP3M2, AC103724.3, IKBKB,
IKBKB-DT, VDAC3, THAP1, ENSG00000286837, FNTA, POMK, SPIDR, ENSG00000253330, UBE2V2, SNAI2, ENSG00000288761, AC013701.2, PCMTD1, ENSG00000228801, AC064807.2, RB1CC1, ENSG00000288818, OPRK1, RGS20, TCEA1, XKR4-AS1, TGS1, TMEM68, LYN, BPNT2,
FAM110B, UBXN2B, SDCBP, NSMAF, CA8, RAB2A, ENSG00000251396, AC068389.2, CHD7, ASPH, MIR4470, MIR124-2, CYP7B1, AC104232.3, MTFR1, PDE7A, ENSG00000272192, DNAJC5B, AC084082.1, ADHFE1, ENSG00000285791, AC009879.4, SGK3, ENSG00000245910, PPP1R42,
CSPP1, COPS5, ARFGEF1, ARFGEF1-DT, NCOA2, LACTB2, XKR9, ENSG00000285579, EYA1, STAU2, LY96, RNU6-1300P, PKIA-AS1, PKIA, ZC2HC1A, ENSG00000286675, ENSG00000261618, LOC124901966, TPD52, ZBTB10, AC009812.1, ZNF704, IMPA1, ZFAND1, E2F5,
AC011773.1, ENSG00000260493, RBIS, CA13, ENSG00000258256, CPNE3, RMDN1, PARAIL, OSGIN2, DECR1, PIP4P2, OTUD6B, OTUD6B-AS1, TRIQK, RBM12B, RBM12B-DT, RBM12B-AS1, ENSG00000275386, GEM, DPY19L4, INTS8, NDUFAF6, CCNE2, TP53INP1, CPQ,
MTDH, AP002982.2, ENSG00000270682, KCNS2, STK3, COX6C, AC105328.1, ANKRD46, ENSG00000202360, ZNF706, RRM2B, ENSG00000246263, UBR5, KLF10, LOC101927245, CTHRC1, ENSG00000253477, ENSG00000285982, LRP12, OXR1, EIF3E, EMC2, LOC101927413, PKHD1L1, EBAG9,
EBAG9UORF, SYBU, ENSG00000248050, CSMD3, AC055788.1, MED30, EXT1, ENPP2, TAF2, AP005717.2, DEPTOR, ENSG00000245330, AC108136.1, ENSG00000253819, AC016405.2, SACK1A, ENSG00000253258, ZHX1, FBXO32, FAM91A1, TMEM65, SQLE, SQLE-DT, NSMCE2, WASHC5,
TRIB1, LRATD2, ENSG00000253438, PCAT2, ENSG00000229140, CYRIB, ENSG00000253720, EFR3A, NDRG1, LOC101927822, ZFAT, KHDRBS3, AC040914.1, AC079015.1, AGO2, ENSG00000280303, PTK2, PTP4A3, ASTILCS, TSNARE1, AC134682.1, AC108002.1, ENSG00000291308, LY6S-AS1, GLI4,
ZNF696, ENSG00000272172, RHPN1, RHPN1-AS1, MAFA, ZC3H3, RN7SKP175, AC067930.8, ZNF623, ENSG00000181135, AC105219.2, ENSG00000254973, AC234917.1, NRBP2, EPPK1, PLEC, GPAA1, CYC1, MROH1, ADCK5, SLC39A4, ZFTRAF1, AC084125.1, KIFC2, TMEM276-ZFTRAF1,
TMEM276, GPT, ZNF34, ZNF7, ZNF16, DDX11L5, DOCK8, KANK1, SMARCA2, VLDLR, VLDLR-AS1, LINC01231, PLPP6, SPATA6L, AK3, AL353151.2, RCL1, JAK2, INSL6, PLGRKT, CD274, ERMP1, UHRF2, GLDC, MAHAC,
LINC02851, AL354707.1, KDM4C, AL161449.2, MPDZ, AL162386.2, NFIB, ENSG00000234297, RNU6-559P, TTC39B, PSIP1, CCDC171, CNTLN, SAXO1, RRAGA, AL591222.1, MLLT3, FOCAD, FOCAD-AS1, KLHL9, AL353732.1, TUBB8P1, CDKN2B, MOB3B, ENSG00000285103,
C9orf72, ACO1, RIGI, TOPORS, TZMP1, ENSG00000288684, DNAJA1, AQP7, LOC105376020, AQP3, SUGT1P1, ANKRD18B, TRBV20OR9-2, ENSG00000231991, AL356489.1, SNORD121B, UBAP1, ENSG00000227383, ENSG00000232983, SIGMAR1, IL11RA, ENSG00000288583, STOML2, ATOSB, UNC13B,
RUSC2, ENSG00000288586, CCDC107, RMRP, ARHGEF39, GBA2, RGP1, AL133410.2, AL133410.1, TMEM8B, FAM221B, ENSG00000285645, HRCT1, RECK, CLTA, MELK, FBXO10, FRMPD1, EXOSC3, DCAF10, SLC25A51, ENSG00000176007, ENSG00000243085, ENSG00000204860, ENSG00000237846,
ENSG00000284116, FRG1HP, LOC105376060, LOC107984035, ENSG00000236816, LOC124906869, RNA5SP283, LINC01410, AL512625.3, ENSG00000172014, ANKRD20A5P, ZNG1E, ANKRD20A3P, ENSG00000290971, ENSG00000276386, PIP5K1B, PABIR1, FXN, ENSG00000285130, TJP2, APBA1, AL162412.1, PTAR1, KLF9, TRPM3,
ABHD17B, C9orf85, TRPM6, C9orf40, ENSG00000203321, CARNMT1, NMRK1, OSTF1, PCSK5, RFK, GCNT1, PCA3, GNA14-AS1, CEP78, ENSG00000289440, PSAT1, FRMD3-AS1, FRMD3, UBQLN1, UBQLN1-AS1, GKAP1, LOC124900638, KIF27, QNG1, HNRNPK,
RMI1, AL353743.2, KIF27P2, NAA35, TUT7, ENSG00000235819, LOC105376127, CTSL, ENSG00000287750, CKS2, SECISBP2, ENSG00000285907, AUH, ENSG00000225511, ENSG00000290644, PRSS47P, IARS1, CENPP, NOL8, IPPK, SUSD3, NINJ1, WNK2, PTPDC1, MIRLET7A1HG,
AL353768.2, ENSG00000158169, AL354861.3, LOC158434, ZNF367, AL133477.2, HABP4, CDC14B, ZNF510, SLC71A3P, AL590705.1, ENSG00000254483, SUGT1P4-STRA6LP, TDRD7, AL512590.3, XPA, TRMO, AL499604.1, NANS, TRIM14, MIR6854, ENSG00000224001, ANKS6, SEC61B, ALG2,
NR4A3, STX17, ENSG00000255145, TEX10, MSANTD3, SMC2, FSD1L, RALGAPA1P1, FKTN, FKTN-AS1, ENSG00000279609, TMEM38B, AL359552.1, CTNNAL1, EPB41L4B, PTPN3, ZNF483, PTGR1, LRRC37A5P, DNAJC25, DNAJC25-GNG10, GNG10, SHOC1, SUSD1, ENSG00000225513,
HSDL2, KIAA1958, ENSG00000230185, INIP, SNX30, SNX30-DT, ZFP37, FAM225B, FAM225A, FKBP15, SLC31A1, HDHD3, ALAD, POLE3, C9orf43, RGS3, COL27A1, ORM1, ORM2, AKNA, WHRN, ATP6V1G1, LOC107987014, TRIM32, ASTN2,
CDK5RAP2, MEGF9, PHF19, TRAF1, RAB14, GSN, LHX6, ZBTB6, ZBTB26, ENSG00000261094, RABGAP1, ENSG00000286718, STRBP, MIR601, PSMB7, OLFML2A, WDR38, RPL35, SCAI, ENSG00000214761, ENSG00000229582, PBX3, AL161731.1, ZBTB34, SLC2A8,
NIBAN2, STXBP1, SH2D3C, ENG, MIR4672, AK1, ST6GALNAC6, ENSG00000234771, PTGES2, PTGES2-DT, BBLN, SWI5, URM1, CERCAM, ODF2, SPTAN1, LOC101929270, DYNC2I2, SET, PKN3, ZDHHC12, ENSG00000223478, TBC1D13, SPOUT1, NUP188,
DOLK, SH3GLB2, MIGA2, DOLPP1, AL592211.2, ENSG00000224307, LOC124900275, NTMT1, C9orf50, ASB6, UBE2V1P4, C9orf78, USP20, ENSG00000288924, FNBP1, ASS1, ENSG00000289000, PRRC2B, PRRT1B, RAPGEF1, SETX, TTF1, BARHL1, AK8, SPACA9,
TSC1, GFI1B, GTF3C5, LOC105376306, SURF1, SURF2, SURF4, STKLD1, ADAMTSL2, WDR5, ENSG00000273249, RNU6ATAC, LINC02907, PPP1R26, MRPS2, PIERCE1, CAMSAP1, ENSG00000238058, TMEM250, LOC107987142, LHX3, GPSM1, CARD9, ENSG00000289701, SNAPC4,
INPP5E, SEC16A, C9orf163, MIR4673, AGPAT2, SNHG7, SNORA17A, SNORA17B, ENSG00000281808, LCN8, CCDC183, RABL6, CCDC183-AS1, AJM1, PHPT1, ENSG00000288873, TRAF2, MIR4479, ENSG00000148362, CLIC3, ABCA2, NPDC1, SAPCD2, UAP1L1, MAN1B1,
MAN1B1-DT, GRIN1, TPRN, TMEM203, NDOR1, RNF229, RNF224, SLC34A3, TOR4A, NRARP, NSMF, MRPL41, ZMYND19, ARRDC1, ENSG00000283411, CACNA1B, GTPBP6, PPP2R3B, AL732314.6, SLC25A6, ENSG00000169093, P2RY8, AKAP17A, ENSG00000169084, ZBED1,
CD99, STS, PUDP, MIR4767, TBL1X, WWC3, ENSG00000197582, TCEANC, RAB9A, OFD1, TRAPPC2, GEMIN8, PIR, AP1S2, SCML1, SCML2, PPEF1, PHKA2, ENSG00000286724, PDHA1, MAP3K15, SH3KBP1, BCLAF3, MAP7D2, RPS6KA3,
AL807740.1, ACOT9, CXorf58, APOO, KLHL15, EIF2S3, ZFX, ZFX-AS1, PDK3, PCYT1B, POLA1, ARX, ENSG00000228933, TAB3, DYNLT3, AF241728.2, MID1IP1, AL592164.2, BCOR, ATP6AP2, CXorf38, MED14, ENSG00000234636, USP9X, ENSG00000223714,
CASK, MAOA, KDM6A, ENSG00000231566, KRABD4, ZNF674-AS1, ZNF674, CHST7, SLC9A7, RP2, JADE3, RGN, CDK16, ZNF41, ENSG00000196741, SYN1, UXT, UXT-AS1, ZNF81, ZNF182, SPACA5, PORCN, PORCN-DT, EBP, ENSG00000286268,
VN1R110P, PIM2, OTUD5, RNU6-722P, ENSG00000288908, KCND1, GRIPAP1, WDR45, ENSG00000288053, MAGIX, SYP, PPP1R3F, MAGED1, TSPYL2, KANTR, AL591212.1, SMC1A, RIBC1, HUWE1, VCF2, RRAGB, UBQLN2, SPIN3, SPIN2B, AL022157.1,
ZXDB, LINC01278, ARHGEF9, LOC128031833, ZC3H12B, YIPF6, ENSG00000289038, NALF2, GDPD2, SNX12, GJB1, ZMYM3, NONO, TAF1, OGT, ERCC6L, RPS4X, CITED1, JPX, ENSG00000274430, ENSG00000276784, RN7SL648P, RLIM, UPRT, ABCB7,
PBDC1, MAGT1, PGK1, ATP7A, ENSG00000248503, TAF9B, SH3BGRL, HMGN5, APOOL, DIAPH2, TSPAN6, TRMT2B, CENPI, TIMM8A, BTK, RPL36A, RPL36A-HNRNPH2, ZMAT1, ARMCX5, ARMCX5-GPRASP2, AL035427.1, AL035427.2, TCEAL8, TCEAL9, BEX3,
TCEAL1, SLC25A53, SERPINA7, RADX, RNF128, DNAAF6, NUP62CL, KRT18P49, PRPS1, TSC22D3, NCBP2L, TMEM164, AMMECR1, ALG13, PLS3, IL13RA1, LINC01285, LONRF3, SLC25A43, SLC25A5, SLC25A5-AS1, NKRF, ENSG00000289864, RNF113A, NDUFA1,
ENSG00000101883, NKAPP1, ZBTB33, LAMP2, CUL4B, MCTS1, C1GALT1C1, THOC2, MEMO1P4, STAG2, ENSG00000232412, OCRL, ZDHHC9, UTP14A, ENSG00000225046, SLC25A14, STK26, RAP2C, RAP2C-AS1, MBNL3, ENSG00000232068, HPRT1, PABIR3, MOSPD1, LINC02243,
SMIM10L2B, MMGT1, SLC9A6, HTATSF1, ENSG00000291054, FMR1, FMR1-AS1, ENSG00000274086, TMEM185A, EOLA2, EOLA2-DT, MTMR1, HMGB3, NSDHL, CETN2, ZNF185, ENSG00000063587, TREX2, HAUS7, ENSG00000260081, CCNQ, DUSP9, RPL18AP16, SLC6A8, ABCD1,
BCAP31, PLXNB3, IDH3G, SSR4, NAA10, HCFC1, TMEM187, IRAK1, MIR718, MECP2, FLNA, AC245140.3, DNASE1L1, TAFAZZIN, GDI1, FAM50A, PLXNA3, UBL4A, SLC10A3, DKC1, EEF1A1P31, FUNDC2, CMC4, BRCC3, MTCP1,
ZFY, ENSG00000231988, GYG2P1, DDX3Y, TMSB4Y, ENSG00000290853, NLGN4Y, EIF1AY, TTTY10
